microRNA set: regulation of protein folding in endoplasmic reticulum (GO:0060904)
Species: Homo sapiens
Database: miEAA, GO Annotations indirect mature

microRNAs (42):
hsa-miR-1180-5p, hsa-miR-16-5p, hsa-miR-199a-5p, hsa-miR-2053, hsa-miR-30a-5p, hsa-miR-3121-3p, hsa-miR-3127-3p, hsa-miR-3130-5p, hsa-miR-335-5p, hsa-miR-3529-5p, hsa-miR-379-5p, hsa-miR-384, hsa-miR-4451, hsa-miR-4482-5p, hsa-miR-4650-3p, hsa-miR-4729, hsa-miR-4768-5p, hsa-miR-4773, hsa-miR-495-3p, hsa-miR-545-3p, hsa-miR-548ae-3p, hsa-miR-548ah-3p, hsa-miR-548aj-3p, hsa-miR-548am-3p, hsa-miR-548aq-3p,
hsa-miR-548j-3p, hsa-miR-548x-3p, hsa-miR-5579-5p, hsa-miR-5582-3p, hsa-miR-5589-3p, hsa-miR-5688, hsa-miR-584-5p, hsa-miR-597-5p, hsa-miR-627-3p, hsa-miR-668-3p, hsa-miR-6756-3p, hsa-miR-6832-3p, hsa-miR-6833-3p, hsa-miR-6845-3p, hsa-miR-6873-3p, hsa-miR-7114-3p, hsa-miR-93-3p
